CD320
Homo sapiens, miEAA, miRTarBase mature

microRNAs (2):
- hsa-miR-125b-5p
- hsa-miR-18a-3p
